# 1.5-fold embryo Ce

Organism: Caenorhabditis elegans
Source: WormBase development annotations

420-460min after first cleavage at 20 Centigrade. Cell number remains at ~560 cells, with some new cells generated and some cells go through programmed cell death. The shape of embryo is elongated and fold back 50%. A stage between comma embryo and 2-fold embryo.

Genes expressed at this stage (152):
- ace-1: WBPaper00003620
- aff-1: WBPaper00054432
- aipl-1: WBPaper00038403
- ajm-1: WBPaper00045462
- alr-1: WBPaper00025052
- arrd-17: WBPaper00040739
- baz-2: WBPaper00003499
- blmp-1: WBPaper00061934
- C14A4.12: WBPaper00005281
- cas-1: WBPaper00041203
- ceh-22: WBPaper00005167
- ceh-24: WBPaper00003015; WBPaper00052967
- ceh-63: WBPaper00040555
- che-14: WBPaper00004384
- che-2: WBPaper00003761
- cki-1: WBPaper00006027
- cle-1: WBPaper00004615
- cnb-1: WBPaper00005483
- crml-1: WBPaper00032941; WBPaper00038444
- csk-1: WBPaper00032904
- cwn-1: WBPaper00027140; WBPaper00038522
- cwn-2: WBPaper00035405; WBPaper00054820
- D2096.6: WBPaper00042274
- daf-16: WBPaper00005025; WBPaper00064632
- ddo-2: WBPaper00040844
- ddr-1: WBPaper00041722
- dgn-1: WBPaper00040693
- dim-1: WBPaper00005804
- din-1: WBPaper00024451
- dlg-1: WBPaper00051293
- dpy-11 (Thioredoxin-related transmembrane protein 1): WBPaper00005177
- dpy-18: WBPaper00005422; WBPaper00046085
- dpy-7: WBPaper00005422
- dsh-2: WBPaper00026633
- dyf-11: WBPaper00031375
- eat-20: WBPaper00003907
- egl-19: WBPaper00002912
- egl-20: WBPaper00027140; WBPaper00038522
- egl-27: WBPaper00040964
- elt-3: WBPaper00003515
- elt-4: WBPaper00006178
- exc-5 (DH domain-containing protein): WBPaper00005032
- F21H7.3 (Serpentine Receptor, class E (Epsilon)): WBPaper00031003
- F54C9.7: WBPaper00005281
- fat-3: WBPaper00005757
- fhod-1: WBPaper00060525
- flr-4: WBPaper00025117
- fmi-1: WBPaper00052967
- gei-8: WBPaper00042128
- gly-2 (Alpha-1,6-mannosylglycoprotein 6-beta-N-acetylglucosaminyltransferase): WBPaper00005377
- gpb-2: WBPaper00004687
- gpn-1 (GlyPicaN): WBPaper00028754
- gsa-1: WBPaper00002864
- gtr-1: WBPaper00042213
- ham-1: WBPaper00002607
- hbl-1: WBPaper00003392
- hch-1: WBPaper00002539
- hrg-3: WBPaper00038456
- ida-1: WBPaper00004518
- ifb-2: WBPaper00024590
- ifc-1: WBPaper00024590
- ifd-2 (Intermediate filament protein ifd-2): WBPaper00024590
- iff-2: WBPaper00005281
- ing-3: WBPaper00032356
- inx-6: WBPaper00005996
- itx-1: WBPaper00037763
- kel-1: WBPaper00003638
- let-268 (Procollagen-lysine,2-oxoglutarate 5-dioxygenase): WBPaper00004421
- let-363: WBPaper00005456
- let-526: WBPaper00040473
- lin-12: WBPaper00004315; WBPaper00041920
- lin-44: WBPaper00002293; WBPaper00038522
- lon-8: WBPaper00029198
- lpr-1: WBPaper00032973
- mab-5: WBPaper00001639
- mab-9: WBPaper00003958; WBPaper00029055
- magu-4: WBPaper00002318
- mef-2: WBPaper00004244
- mel-11 (cGMP-dependent protein kinase interacting domain-containing protein): WBPaper00003517
- mig-14: WBPaper00031356
- mir-79: WBPaper00044200
- mnp-1: WBPaper00031840
- myrf-1 (Myelin regulatory factor homolog 1, N-terminal): WBPaper00040293
- ndx-1: WBPaper00038444
- nekl-3: WBPaper00046177
- nhr-206: WBPaper00036257
- nhr-207: WBPaper00036257
- nhr-208: WBPaper00036257
- nhr-23: WBPaper00003081; WBPaper00060545
- nhr-40: WBPaper00028428
- nid-1: WBPaper00004414
- nlg-1: WBPaper00046504
- nlp-17: WBPaper00065568
- nphp-1: WBPaper00025119
- nphp-4: WBPaper00025119
- nsy-4: WBPaper00028384
- nuc-1: WBPaper00035271
- osm-11: WBPaper00032102
- pak-1: WBPaper00044122
- pat-12: WBPaper00037850
- pbrm-1: WBPaper00040473
- pdi-1: WBPaper00056420
- pdi-2: WBPaper00005422
- peb-1: WBPaper00004526; WBPaper00024643; WBPaper00013471
- pfn-3: WBPaper00026958
- pha-4: WBPaper00002565
- pho-14: WBPaper00031003
- phy-2 (Prolyl 4-hydroxylase subunit alpha-2): WBPaper00005422
- plr-1: WBPaper00046126
- pros-1: WBPaper00029055; WBPaper00041965
- pxf-1 (Rap guanine nucleotide exchange factor;Rap guanine nucleotide exchange factor 2): WBPaper00024891
- R04B5.5: WBPaper00031003
- rga-2: WBPaper00030733
- rhgf-2 (DH domain-containing protein): WBPaper00040835; WBPaper00047112
- rib-1: WBPaper00050624
- ric-19: WBPaper00006025
- rnt-1: WBPaper00005040; WBPaper00026860
- rpm-1: WBPaper00004147
- slt-1: WBPaper00004900
- sma-6 (Serine/threonine-protein kinase receptor sma-6): WBPaper00005021
- somi-1: WBPaper00040280
- spon-1: WBPaper00032007
- sqt-3: WBPaper00027067
- tax-6: WBPaper00005483
- tni-1: WBPaper00025009
- tni-3: WBPaper00025009
- top-3A: WBPaper00004118
- tsp-15: WBPaper00024872
- ucp-4: WBPaper00050158
- ulp-2: WBPaper00048594
- unc-130: WBPaper00049848
- unc-2: WBPaper00006005
- unc-23: WBPaper00048629
- unc-27: WBPaper00025009
- unc-3: WBPaper00046563
- unc-40: WBPaper00002571
- unc-44: WBPaper00050654
- unc-52: WBPaper00003715
- unc-53: WBPaper00005353
- unc-61: WBPaper00006087
- unc-68: WBPaper00003239; WBPaper00005595
- unc-78: WBPaper00006108; WBPaper00038403
- unc-86: WBPaper00053860
- unc-96 (CRE-UNC-96 protein): WBPaper00027703
- unc-98: WBPaper00005938
- vab-7 (Homeobox protein vab-7): WBPaper00005153
- vha-11: WBPaper00004341
- vha-17: WBPaper00026591
- vha-8: WBPaper00006007
- wts-1 (Serine/threonine-protein kinase WARTS homolog): WBPaper00035180
- ZC443.3: WBPaper00036040
- zmp-2: WBPaper00036427

Genes expressed at this stage: WBPaper00024175 (4):
bbs-8, osm-12, bbs-1, bbs-2

Genes expressed at this stage: WBPaper00029055 (17):
- hmg-20 (HMG box domain-containing protein)
- ceh-75 (Homeobox domain-containing protein)
- ceh-88 (Homeobox domain-containing protein)
- oma-2 (CCCH-type zinc finger protein oma-2)
- sta-1 (Signal transducer and activator of transcription 1)
- hmg-5 (HMG box-containing protein 5)
- ztf-3 (C2H2-type domain-containing protein)
- nhr-71 (Nuclear hormone receptor family member nhr-71)
- nhr-41 (Nuclear Hormone Receptor family;Nuclear hormone receptor E75;Nuclear receptor)
- C24B5.4 (DUF1907 domain-containing protein)
- ceh-10 (Homeobox protein ceh-10)
- nhr-47 (Nuclear hormone receptor family member nhr-47)
- ceh-13 (Homeobox protein ceh-13)
- nhr-132 (NR LBD domain-containing protein)
- zag-1 (Zinc finger E-box-binding homeobox protein zag-1)
- ceh-51 (Homeobox protein ceh-51)
- hnd-1 (Hand transcription factor 1)

Genes expressed at this stage: WBPaper00042262 (5):
unc-62, fkh-9, vab-3, klf-3, fkh-7

Further genes annotated to more specific terms (50):
- nhr-69 (Nuclear hormone receptor family member nhr-69)
- swsn-7 (ARID domain-containing protein;SWI/SNF chromatin remodeling complex subunit swsn-7)
- F21D5.9 (C2H2-type domain-containing protein)
- C50F7.5 (Basic proline-rich protein)
- fkh-4 (Forkhead box protein fkh-4)
- tbx-8 (T-box transcription factor tbx-8)
- sup-37 (C2H2-type domain-containing protein)
- cdc-5L (Cell division cycle 5-like protein)
- ges-1 (Gut esterase 1)
- attf-4 (AT hook-containing protein attf-4)
- gadr-1 (pseudo)
- ama-1 (DNA-directed RNA polymerase II subunit RPB1)
- elt-6 (Transcription factor elt-6)
- eor-1 (C2H2-type domain-containing protein;Zinc finger protein)
- elt-1 (GATA-type domain-containing protein;Transcription factor elt-1)
- ceh-43 (Homeobox domain-containing protein;Homeobox protein ceh-43)
- glp-1 (glp-1/Notch intracellular domain)
- nhr-25 (Nuclear hormone receptor family member nhr-25)
- pal-1 (Homeobox protein pal-1)
- cnd-1 (Neurogenic differentiation factor 1)
- C25D7.10 (TPT domain-containing protein)
- lin-39 (Homeobox protein lin-39)
- ceh-21 (Homeobox protein ceh-21)
- ceh-16 (Homeobox protein engrailed-like ceh-16)
- ttx-3 (LIM/homeobox protein ttx-3)
- rbm-26 (C3H1-type domain-containing protein;RRM domain-containing protein)
- madf-10 (MADF domain-containing protein)
- moe-3 (CCCH-type zinc finger protein moe-3)
- saeg-2 (Suppressor of activated egl-4 protein 2)
- nhr-49 (NR LBD domain-containing protein;Nuclear hormone receptor family member nhr-49)
- dhhc-10 (Palmitoyltransferase)
- R144.3 (C2H2-type domain-containing protein)
- egl-5 (Homeobox protein egl-5)
- pgp-3 (Multidrug resistance protein pgp-3)
- cep-1 (Transcription factor cep-1)
- myrf-2 (Myelin regulatory factor homolog 2, N-terminal)
- mnm-2 (Zinc finger protein mnm-2)
- ceh-6 (Homeobox protein ceh-6)
- die-1 (C2H2-type domain-containing protein)
- nhr-68 (NR LBD domain-containing protein;Nuclear hormone receptor family member nhr-68)
- nhr-171 (Nuclear receptor domain-containing protein)
- lsy-27 (Zinc finger protein lsy-27)
- dsl-1 (Delta-like protein dsl-1)
- ceh-41 (Homeobox domain-containing protein)
- lin-26 (Transcription factor lin-26)
- tps-2 (Alpha,alpha-trehalose-phosphate synthase;Trehalose-6-phosphate phosphatase C-terminal domain-containing protein)
- rad-54.L2 (Helicase ARIP4;Helicase ATP-binding domain-containing protein)
- nfyb-1 (Nuclear transcription factor Y subunit nfyb-1)
- sdz-28 (BTB domain-containing protein)
- zip-8 (bZIP transcription factor 8)

Identifier: WBls:0000018
Parent terms: is a occurrent; is a C. elegans life stage occurring during 1.5-fold embryo; part of elongating embryo Ce
Child terms with annotated genes: 421 min post first-cleavage Ce (56); 422 min post first-cleavage Ce (56); 423 min post first-cleavage Ce (56); 424 min post first-cleavage Ce (56); 425 min post first-cleavage Ce (56); 426 min post first-cleavage Ce (56); 427 min post first-cleavage Ce (56); 428 min post first-cleavage Ce (56); 429 min post first-cleavage Ce (56); 430 min post first-cleavage Ce (56); 431 min post first-cleavage Ce (56); 432 min post first-cleavage Ce (56); 433 min post first-cleavage Ce (56); 434 min post first-cleavage Ce (56); 435 min post first-cleavage Ce (56); 436 min post first-cleavage Ce (56); 437 min post first-cleavage Ce (56); 438 min post first-cleavage Ce (56); 439 min post first-cleavage Ce (56); 440 min post first-cleavage Ce (56); 441 min post first-cleavage Ce (56); 442 min post first-cleavage Ce (56); 443 min post first-cleavage Ce (56); 444 min post first-cleavage Ce (56); 445 min post first-cleavage Ce (56); 446 min post first-cleavage Ce (56); 447 min post first-cleavage Ce (56); 448 min post first-cleavage Ce (56); 449 min post first-cleavage Ce (56); 450 min post first-cleavage Ce (56); 451 min post first-cleavage Ce (56); 452 min post first-cleavage Ce (56); 453 min post first-cleavage Ce (56); 454 min post first-cleavage Ce (56); 455 min post first-cleavage Ce (56); 456 min post first-cleavage Ce (56); 457 min post first-cleavage Ce (56); 458 min post first-cleavage Ce (56); 459 min post first-cleavage Ce (56); 460 min post first-cleavage Ce (56)
